abnormal hair cycle
Mus musculus, Mouse Genome Informatics, Mammalian Phenotype annotations of single-gene genotypes

aberrant timing of growth and regression of the hair follicles

Identifier: MP:0000427
Parent terms: is a abnormal skin adnexa physiology
Child terms with annotated genes: delayed hair regrowth (5); abnormal hair follicle regression (5); abnormal hair cycle anagen phase (18); abnormal hair cycle catagen phase (9); abnormal hair cycle telogen phase (4); abnormal hair shedding (8)

Genes whose perturbation gives this phenotype (44):
- Bdnf (brain derived neurotrophic factor): Bdnf<tm1Tbn>/Bdnf<tm1Tbn> PMID:9973328
- Zdhhc13 (zinc finger, DHHC domain containing 13): Zdhhc13<skc4>/Zdhhc13<skc4> PMID:20548961
- Acer1 (alkaline ceramidase 1): Acer1<tm1(KOMP)Vlcg>/Acer1<tm1(KOMP)Vlcg> PMID:29056331
- Tmem79 (transmembrane protein 79): Tmem79<ma>/Tmem79<ma>
- Trpv1 (transient receptor potential cation channel, subfamily V, member 1): Trpv1<tm1Jul>/Trpv1<tm1Jul> PMID:16645591
- Egfr (epidermal growth factor receptor): Egfr<tm2(EGFR)Wag>/Egfr<tm2(EGFR)Wag> PMID:12925580
- thf (thin fur): thf/thf PMID:5031320
- Gsdma3 (gasdermin A3): Gsdma3<Fgn>/Gsdma3<+>; Gsdma3<Rim3>/Gsdma3<+> PMID:17572385; Gsdma3<Ae>/Gsdma3<+> PMID:22155111
- Dgat1 (diacylglycerol O-acyltransferase 1): Dgat1<tm1Far>/Dgat1<tm1Far> PMID:19028692
- Lrig1 (leucine-rich repeats and immunoglobulin-like domains 1): Lrig1<tm1a(EUCOMM)Wtsi>/Lrig1<tm1a(EUCOMM)Wtsi> PMID:25340873
- Sha (shaven): Sha/Sha
- Hoxc13 (homeobox C13): Hoxc13<N>/Hoxc13<+> PMID:7000960; Hoxc13<N>/Hoxc13<N> PMID:7000960
- Gk5 (glycerol kinase 5): Gk5<m1Btlr>/Gk5<m1Btlr> PMID:28607088
- sgl (scraggly): sgl/sgl PMID:10441736
- ba (bare): ba/ba
- Hr (Hr, lysine demethylase and nuclear receptor corepressor): Hr<rh-8J>/Hr<rh-8J> PMID:9799606; Hr<Hp>/Hr<Hp> PMID:19513791
- Ksr1 (kinase suppressor of ras 1): Ksr1<tm1Kole>/Ksr1<tm1Kole> PMID:12874031
- Scd1 (stearoyl-Coenzyme A desaturase 1): Scd1<ab-2J>/Scd1<ab-2J> PMID:10854228
- Krt17 (keratin 17): Krt17<tm1Cou>/Krt17<tm1Cou> PMID:12050118
- Ctsl (cathepsin L): Ctsl<tm1Cptr>/Ctsl<tm1Cptr> PMID:11023992; Ctsl<tm1Alpk>/Ctsl<tm1Alpk> PMID:15154914
- Mysm1 (myb-like, SWIRM and MPN domains 1): Mysm1<tm1a(KOMP)Wtsi>/Mysm1<tm1a(KOMP)Wtsi> PMID:24721909
- Edar (ectodysplasin-A receptor): Edar<dl>/Edar<dl> PMID:17148670
- Bmal1 (basic helix-loop-helix ARNT like 1): Bmal1<tm1Bra>/Bmal1<tm1Bra> PMID:19629164
- jd (juvenile depilation): jd/jd
- Ctsd (cathepsin D): Ctsd<m1J>/Ctsd<m1J>
- Barx2 (BarH-like homeobox 2): Barx2<tm1Rsd>/Barx2<tm1Rsd> PMID:15728386
- Farp2 (FERM, RhoGEF and pleckstrin domain protein 2): Farp2<tm1a(KOMP)Wtsi>/Farp2<tm1a(KOMP)Wtsi> PMID:25340873
- Krt76 (keratin 76): Krt76<tm1a(KOMP)Wtsi>/Krt76<tm1a(KOMP)Wtsi> PMID:24721909
- Sgk3 (serum/glucocorticoid regulated kinase 3): Sgk3<fz-ica>/Sgk3<fz-ica> PMID:16026577; Sgk3<tm1Okad>/Sgk3<tm1Okad> PMID:16103225
- seb (seborrheic dermatitis): seb/seb PMID:2961926
- Prlr (prolactin receptor): Prlr<tm1Cnp>/Prlr<tm1Cnp> PMID:11356702; Prlr<tm1Cnp>/Prlr<+> PMID:11356702
- Clock (clock circadian regulator): Clock<m1Jt>/Clock<m1Jt> PMID:19629164
- Myo5a (myosin VA): Myo5a<tm1e(KOMP)Wtsi>/Myo5a<tm1e(KOMP)Wtsi> PMID:25340873
- Itpr3 (inositol 1,4,5-triphosphate receptor 3): Itpr3<tf>/Itpr3<tf>
- Ntf5 (neurotrophin 5): Ntf5<tm1Jae>/Ntf5<tm1Jae> PMID:9973328
- Dsg3 (desmoglein 3): Dsg3<tm1Stan>/Dsg3<tm1Stan> PMID:9166409
- Gata3 (GATA binding protein 3): Gata3<jal>/Gata3<jal> PMID:10439272
- carc: carc/carc PMID:16972005
- Rgn (regucalcin): Rgn<tm1Aish>/Y PMID:19482009
- Rassf9 (Ras association (RalGDS/AF-6) domain family (N-terminal) member 9): Rassf9<Tg(PDLIM7*)2Cml>/Rassf9<Tg(PDLIM7*)2Cml> PMID:21445300
- Nsun2 (NOL1/NOP2/Sun domain family member 2): Nsun2<Gt(D014D11)Wrst>/Nsun2<Gt(D014D11)Wrst> PMID:22144916; Nsun2<tm1a(EUCOMM)Wtsi>/Nsun2<tm1a(EUCOMM)Wtsi> PMID:24721909; Nsun2<tm1a(EUCOMM)Wtsi>/Nsun2<+> PMID:25340873
- Fgf5 (fibroblast growth factor 5): Fgf5<go>/Fgf5<go> PMID:6397398
- jb (juvenile bare): jb/jb PMID:9656467
- Zdhhc21 (zinc finger, DHHC domain containing 21): Zdhhc21<dep>/Zdhhc21<dep>

Further genes annotated to more specific terms (18):
- Trpc4ap (transient receptor potential cation channel, subfamily C, member 4 associated protein)
- Esr2 (estrogen receptor 2 (beta))
- Gfra2 (glial cell line derived neurotrophic factor family receptor alpha 2)
- Frl (furloss)
- Msx2 (msh homeobox 2)
- Nom1 (nucleolar protein with MIF4G domain 1)
- Maged1 (MAGE family member D1)
- olt (oligotriche)
- Fa2h (fatty acid 2-hydroxylase)
- Lyst (lysosomal trafficking regulator)
- Nf1 (neurofibromin 1)
- Mpzl3 (myelin protein zero-like 3)
- Tbk1 (TANK-binding kinase 1)
- Trp53 (transformation related protein 53)
- Dsg4 (desmoglein 4)
- Lmna (lamin A)
- Gfra1 (glial cell line derived neurotrophic factor family receptor alpha 1)
- Pfkl (phosphofructokinase, liver, B-type)
